FOXD4 (forkhead box D4)
Homo sapiens, ChEA3 tissue library, endocrine glands

Content: genes co-expressed with the factor in samples of this tissue

Co-expressed genes (300):
FOXD4L1, CTB-60B18.10, ATF4, ASS1P12, TMEM95, AP001331.1, NUTM2E, SMARCE1P3, MTCO1P4, CICP16, MTND1P5, FNDC7, SAP18P3, FUT5, RP4-764D2.1, TMEM74, SPATA2, MARK2P6, BICD1P1, NHLH1, OR5AU1, PABPN1L, MRPS15P1, VN1R11P, CATSPERQ,
LHB, PSMD1, CTD-2396E7.7, PABPC1, TRIM64EP, SENP3, CTD-2623N2.3, KISS1, SLC25A44, MTCO2P4, GPR152, PPP1R2P6, SLC9A3P1, GARIN5B, ADAM11, RP1-102G20.2, REXO1L8P, EPHA6, ZNF79, POU4F3, GALR2, KRT18P4, OR2L2, DUSP8, NECTIN2,
OGFOD1P1, RP11-779O18.2, GHC-602D8.2, REC114, MROH4P, TEX28, FOXD4L6, NPTN, IQCJ, RP11-365D23.2, NTF6A, ATP6V1H, WASHC2C, RP3-391O22.3, PGAM1P3, NUDT17, TNFRSF10D, IGHEP1, PAPOLB, RP11-576N17.4, HCFC1, WASHC5, RP11-339B21.8, SRRM5, SNX8,
FREY1, SIGLEC18P, GOLT1A, ST13P21, SRSF3, CALHM4, SACK1G, RAB5CP2, FRG2EP, LAMP1, PPRC1, KDM5C, OTP, PEA15, PKLR, RAB44, SPACA4, RP11-456P18.2, SLC23A1, PRPS1P2, RP11-727F15.14, KRT8P29, GGN, MTFR2, PAQR6,
SLC10A5P1, EEF1A2, NDUFAF4P4, CCDC17, FAM131B, RP11-1281K21.1, SNX32, GNAT1, ASAP1, TRHR, POU1F1, FBXO28, RP11-20I23.3, POMZP3, AP5Z1, AP000648.6, DVL2, MEP1B, ATP6V1C1, RP11-723O4.3, STPG3, MARK4, VAMP7, JPH3, SDAD1P1,
RP11-29H23.5, TEX13D, WASHC2A, MSANTD3, IRX2, PIAS3, CNTF, OR2L13, CLCA3P, SPATA25, SMG5, TAF2, SHBG, RP11-430G17.1, SLC22A6, SOWAHD, GOLGA6D, RP11-338C15.2, CCDC89, DOHH, LCE1B, CFAP141, ILDR2, MARK3P3, RPL12P24,
PHLDA2, CDCP2, FAM209A, ATP6V0D1, FNDC11, RP11-382M14.1, RP11-1006G14.5, LGALS8, GTF2H1, DLX2, SF3B4, MICU1, QRFP, PISD, KLRC3, DIAPH3, RP11-468O2.1, REM2, SLC25A6P5, KIDINS220, ABCF1, RP11-686D22.7, MCOLN1, RPS3AP2, CLDN19,
PGBP, GRIN1, SLCO1B3, LHX4, C8orf88, DPPA2P2, CHM, NXPE2, GBA1, LATS2, SNAI1, KREMEN2, CERS1, CCDC169-SOHLH2, GET1P1, PDC, IMPDH1P4, MFRP, VN1R13P, THOC6, IL17C, CEP162, SLC35G6, CLK3P2, RP11-18B3.3,
RP11-697E2.7, CD300LB, DCDC2C, CYCSP55, RP5-1065J22.4, RAVER1, GDI1, RP11-14I17.1, ZKSCAN8P2, UAP1L1, GET3, CLDN6, UBN1, ZC3H3, MAP1LC3B, SLC25A52, RNF185, CTB-60B18.6, RP1-186E20.1, HSPE1P22, RP1-232L22__A.1, TUFT1, VHLL, RP11-686D22.3, OVGP1,
LINGO3, RP11-761B3.1, RBM19, APOBEC4, GBX2, ASXL2, RP1-102G20.4, FOXD3, TSC1, TEAD4, TCEA1P4, TBC1D22B, CIAO2AP2, GBF1, TTC24, PLEKHA3P1, CTD-3074O7.11, PAK2, REXO1L2P, SLC7A5P1, SLC9A3P3, RP1-13D10.3, RSPH4A, AC125634.1, INTS2,
WDR26, RP11-361M10.3, AKT1S1, VSTM1, HCN2, BAIAP2L2, SNX16, IL31RA, ADM5, RP11-206P5.2, RP11-349G13.2, IP6K1, RP5-934G17.6, SCRIB, WNT8B, GJB7, PLPPR3, CTD-2033A16.2, CLPTM1, ARL8A, REXO1L11P, ATP6V0E1, EIF3A, VPS41, ABCA12,
ALOXE3, AC017104.4, AMH, BAX, AEN, TAF5, BTG4, RAB7A, MARK2P17, QSOX2, UCN, AKAP17BP, CNTROB, RP11-1166P10.1, CYP2T3P, MAP3K19, PUF60, EID2, ARHGAP23, IGBP1P4, CTC-398G3.6, GS1-304P7.1, BBC3, GBA1LP, CH507-236L23.2
